regulation of DNA-templated transcription
Drosophila melanogaster, Gene Ontology annotations

Any process that modulates the frequency, rate or extent of cellular DNA-templated transcription.

Identifier: GO:0006355
Synonyms: regulation of cellular transcription, DNA-dependent; regulation of transcription, DNA-dependent; regulation of transcription, DNA-templated
Parent terms: is a regulation of gene expression; is a regulation of RNA biosynthetic process
Regulates: regulates DNA-templated transcription
Child terms with annotated genes: regulation of transcription by RNA polymerase I (13); regulation of transcription by RNA polymerase II (920); regulation of transcription by RNA polymerase III (7); regulation of DNA-templated transcription elongation (43); negative regulation of DNA-templated transcription (345); positive regulation of DNA-templated transcription (556); regulation of transcription by glucose (1); regulation of piRNA transcription (9); regulation of mitochondrial transcription (4); regulation of DNA-templated transcription initiation (22)
Aspect: biological process
Further genes annotated only to more specific terms: 560
Evidence codes: IBA biological aspect of ancestor; IDA direct assay; IEA electronic annotation; IGI genetic interaction; IMP mutant phenotype; ISM sequence model; ISS sequence or structural similarity; NAS non-traceable author statement; TAS traceable author statement

Genes annotated directly (157):
- Ada3: involved in, IDA PMID:22426530
- nej: involved in, IDA PMID:14979030; IEA
- Not11 (CCR4-NOT transcription complex subunit 11): involved in, NAS PMID:20504953
- cic: involved in, IMP PMID:19959668
- Atac2: involved in, IDA PMID:22426530
- Fer2: involved in, ISS PMID:11404084
- Rbf: involved in, NAS PMID:15545624
- Rbf2: involved in, NAS PMID:15545624
- sima (similar): involved in, IEA; ISS PMID:8682312
- Pc: involved in, IMP PMID:17519021
- dysf: involved in, ISS PMID:11404084
- Ets65A: involved in, NAS PMID:1577186; IEA
- sage: involved in, IEA; ISS PMID:11404084
- ftz-f1: involved in, IMP PMID:19679121; IEA
- EAChm: involved in, IMP PMID:26555228
- D12: involved in, IDA PMID:22426530; IEA
- Rga: involved in, NAS PMID:20504953; IMP PMID:9475742; IEA
- Arp5 (Actin-related protein 5): involved in, IMP PMID:16618800; IBA
- Nf-YC: involved in, NAS PMID:17216611
- ftz: involved in, IMP PMID:19164706; IMP PMID:19679121; IEA
- pita: involved in, IDA PMID:25342723
- dan: involved in, IMP PMID:17493605; IEA
- cas: involved in, NAS PMID:1418995; IEA
- CG9215: involved in, ISS; IEA
- unpg: involved in, IMP PMID:8582298; IEA
- ush: involved in, IDA PMID:9367989
- Hr78: involved in, IMP PMID:9604930; IEA
- Nipped-B: involved in, IMP PMID:15060134
- CG12942: involved in, ISS (part of cellular response to pheromone)
- lola: involved in, IMP PMID:18053694; IEA
- HDAC1: involved in, IDA PMID:16137856
- bcd: involved in, IMP PMID:19959668; IEA
- Hcs: involved in, IMP PMID:17056793
- Myc: involved in, IMP PMID:15831447; IDA PMID:8929412; IDA PMID:9037036
- Topors: involved in, IGI with hry PMID:14871887
- ci: involved in, NAS PMID:2166702
- salm: involved in, IMP PMID:25532219; IEA
- Pop2 (Pop2): involved in, NAS PMID:20504953
- CrebB: involved in, IMP PMID:7651429; IEA
- ham: involved in, IMP PMID:15075290; IEA
- Mgtor: involved in, IMP PMID:20174442
- CG33557: involved in, ISS PMID:11404084
- osa (osa): involved in, IDA PMID:10601025; IMP PMID:9895321; IEA
- dve: involved in, TAS PMID:10512197; ISS PMID:9732270
- Mondo: involved in, ISS PMID:11404084
- Max: involved in, IDA PMID:8929412
- Fer3: involved in, ISS PMID:11404084
- ken: involved in, IMP PMID:14518006; IMP PMID:16401426
- Cp190 (Centrosomal protein 190kD): involved in, IMP PMID:24502977
- Acf: involved in, IDA PMID:10385622; IBA
- HDAC3: involved in, IDA PMID:16137856
- E(bx): involved in, IMP PMID:12502740; IEA
- Sbf: involved in, IDA PMID:14979030
- Atac3 (Ada2a-containing complex component 3): involved in, IDA PMID:22426530
- Fer1: involved in, ISS PMID:11404084
- Rcd-1 (Required for cell differentiation 1): involved in, NAS PMID:20504953
- bigmax (bigmax): involved in, ISS PMID:11404084
- CG2202: involved in, ISS; IBA; IEA
- eg (eagle): involved in, IDA PMID:9216994; IEA
- gce: involved in, IEA; ISS PMID:11404084
- Ibf2: involved in, IMP PMID:24502977
- Ubx: involved in, IDA PMID:1673656; IEA
- Sirt1 (Sirtuin 1): involved in, IDA PMID:16137856
- Ada2a: involved in, IDA PMID:22426530
- Hr39: involved in, IDA PMID:18077584; IEA
- Mocs2B: involved in, IDA PMID:22426530
- Gcn5: involved in, IDA PMID:22426530; IEA
- Ada2b: involved in, IDA PMID:12697829; IEA
- pan: involved in, IMP PMID:9118222
- dimm: involved in, ISS PMID:11404084
- gro: involved in, IGI with kni PMID:19805071; IMP PMID:19805071; IEA
- rgr: involved in, IBA; IEA; ISM PMID:11988018
- NC2beta: involved in, IDA PMID:22426530
- twin: involved in, NAS PMID:20504953
- ac: involved in, NAS PMID:12119094; ISS PMID:1915272
- sim (single-minded): involved in, NAS PMID:1760843; IEA
- cwo: involved in, IEA; ISS PMID:11404084
- tai: involved in, IEA; ISS PMID:11404084
- lin-52: involved in, NAS PMID:15545624; IEA
- Sgf29: involved in, IDA PMID:22426530
- Art4: involved in, IBA; IEA
- bab2: involved in, TAS PMID:11973274; TAS PMID:12350340; IEA
- Sp1: involved in, ISS PMID:8892232
- Iswi: involved in, IDA PMID:10385622; IMP PMID:17760505
- lbl: involved in, IMP PMID:9006070; IEA
- rib: involved in, TAS PMID:12593813
- Mlf: involved in, IMP PMID:22411814; IBA
- ab: involved in, NAS PMID:7498790
- lilli (lilliputian): involved in, IMP PMID:11171404; IBA
- Nup153 (Nucleoporin 153kD): involved in, IMP PMID:20174442
- Daxx: involved in, IBA; IEA
- kn: involved in, IMP PMID:10477305; TAS PMID:12717815; IEA
- trx: involved in, IDA PMID:14979030; IEA
- Myb: involved in, NAS PMID:15545624; IEA
- Nf-YB (Nuclear factor Y-box B): involved in, NAS PMID:17216611; IEA
- Sidpn: involved in, IEA; ISS PMID:11404084
- Hcf: involved in, IDA PMID:22426530; IBA
- HDAC4: involved in, IDA PMID:16137856
- kni: involved in, IGI with gro PMID:19805071; IMP PMID:19805071; IEA
- Su(var)205: involved in, IMP PMID:16258543
- net: involved in, IEA; ISS PMID:11404084
- Not1 (Not1): involved in, NAS PMID:20504953
- Glyat: involved in, TAS PMID:35933447
- prd: involved in, NAS PMID:2877746; IEA
- wds (will die slowly): involved in, IDA PMID:22426530
- pho: involved in, IMP PMID:17519021
- Mnt: involved in, IMP PMID:15831447; ISS PMID:11404084
- Ssdp: involved in, IGI with Chi PMID:12642495
- Nf-YA: involved in, NAS PMID:17216611; IEA
- gl: involved in, IMP PMID:7604032
- danr: involved in, IMP PMID:17493605
- ZIPIC: involved in, IDA PMID:25342723
- Not3: involved in, NAS PMID:20504953; IEA
- bab1: involved in, TAS PMID:11973274; TAS PMID:12350340; IEA
- HDAC6: involved in, IDA PMID:16137856
- abd-A: involved in, IMP PMID:1979297; IEA
- Sgf11: involved in, IMP PMID:18188155
- kibra: involved in, IDA PMID:20159600; IBA
- row: involved in, IMP PMID:19352434
- woc: involved in, IMP PMID:19352434
- sob: involved in, ISS PMID:8878683
- Mitf: involved in, IDA PMID:15166150
- E2f2: involved in, NAS PMID:15545624; IEA
- Alh: involved in, IMP PMID:11165485; IEA
- Caf1-55: involved in, NAS PMID:15545624; IBA
- sc: involved in, NAS PMID:12119094; ISS PMID:1915272
- lbe: involved in, IMP PMID:9006070; IEA
- tgo: involved in, IDA PMID:9409674; IEA
- spen: involved in, IMP PMID:10556062; IEA
- CG8319: involved in, ISS; IEA
- Dlip3: involved in, IMP PMID:18037276; IEA
- crm: involved in, NAS PMID:9310333
- Oli: involved in, ISS PMID:11404084
- foxo: involved in, IMP PMID:12908874; IEA
- Not10: involved in, NAS PMID:20504953
- Atac1 (Ada2a-containing complex component 1): involved in, IDA PMID:22426530
- ouib: involved in, IDA PMID:26658797; IBA
- bsh: involved in, NAS PMID:8101170; IEA
- mip120 (Myb-interacting protein 120): involved in, NAS PMID:15545624; IBA
- Kr-h1: involved in, ISS PMID:3096579
- not (non-stop): involved in, IMP PMID:18188155
- ct: involved in, IMP PMID:18037276; IEA
- ash1: involved in, IMP PMID:17519021; IBA; IEA
- Kdm5: involved in, IBA; IEA
- Chrac-14: involved in, IDA PMID:22426530
- mip130: involved in, NAS PMID:15545624
- Arp8: involved in, IMP PMID:16618800; IBA
- Rfx: involved in, TAS PMID:12744843; IEA
- Nipped-A: involved in, IDA PMID:12697829; IBA
- mip40: involved in, NAS PMID:15545624
- Dp: involved in, NAS PMID:15545624; IEA
- Hand: involved in, ISS PMID:11404084
- az2: involved in, IEA; ISS PMID:9601993
- ATbp: involved in, IDA PMID:11841500; IBA
- pdm2: involved in, IMP PMID:1496003; IEA
- D: involved in, ISS PMID:8951082
- tx: involved in, ISS PMID:8196652

Genes annotated directly: involved in, IEA (337):
Abd-B, achi, acj6, ADD1, Adf1, al, Antp, aop, ap, ara, Atf-2, Atf3, Atf6, Atx-1, B-H1, B-H2, bap, Bap170, bi, bin, brm, brwl, bs, btn, byn,
C15, cad, Camta, caup, caz, Cdc5, CG10904, CG10949, CG11085, CG11294, CG11504, CG11617, CG11723, CG12155, CG12609, CG12768, CG13204, CG14718, CG15262, CG15356, CG15601, CG15696, CG1602, CG1620, CG16779,
CG18599, CG1894, CG2063, CG30403, CG31627, CG3163, CG31875, CG32006, CG32532, CG3281, CG33017, CG3328, CG3386, CG34031, CG34224, CG34367, CG3919, CG4004, CG42526, CG4328, CG43689, CG44002, CG4404, CG45071, CG4546,
CG46439, CG5180, CG5245, CG5953, CG6163, CG6276, CG6683, CG7512, CG7691, CG7745, CG7786, CG8119, CG8281, CG8578, CG8765, CG8944, CG9727, CG9876, CG9899, CG9948, CHES-1-like, chm, Clamp, Clk, cnc,
comr, Coop, CoRest, crc, CrebA, Crg-1, croc, Ctr9, cyc, Dad, Dbx, Dfd, Dif, dl, Dll, dmrt11E, dmrt93B, dmrt99B, Doc1, Doc2, Doc3, dpn, Dr, Drgx, dsf,
dsx, Dyro, E(spl)m3-HLH, E(spl)m5-HLH, E(spl)m7-HLH, E(spl)m8-HLH, E(spl)mbeta-HLH, E(spl)mdelta-HLH, E(spl)mgamma-HLH, E2f1, E5, EcR, Eip74EF, Eip75B, Eip78C, ems, en, enok, ERR, Ets21C, Ets96B, Ets97D, Ets98B, eve, exd,
exex, exp, ey, eyg, fd102C, fd19B, fd3F, fd59A, fd96Ca, fd96Cb, fkh, FoxK, FoxL1, FoxP, Gas41, GATAd, GATAe, gcm, gcm2, grn, gsb, gsb-n, Gsc, gt, Gug,
H15, H2.0, hbn, Hesr, Hey, HGTX, HHEX, Hira, Hmr, Hmx, Hnf4, hng1, hng2, hng3, Hr3, Hr38, Hr4, Hr51, Hr83, Hr96, hry, Hsf, hth, htk, ind,
inv, Irbp18, jigr1, Jra, kay, Kdm4A, Kdm4B, knrl, l(3)mbt, lab, Lim1, Lim3, lms, Lmx1a, lz, Mabi, Mad, maf-S, mamo, mbf1, Med, MED15, MED31, Mef2, Mes2,
mid, mirr, mof, mor, MRG15, MrgBP, msl-3, MTA1-like, mTerf3, Mybbp1A, nau, Nelf-E, nerfin-2, NFAT, NfI, NK7.1, nub, nvy, oc, ocm, Octbeta2R, Odj, OdsH, org-1, otp,
ovo, p53, pb, Pbp95, Pde8, pdm3, Pdp1, per, PHDP, pnr, pnt, Poxm, Poxn, Pph13, pros, Psi, Ptx1, reb, RecQ5, Rel, repo, REPTOR, retn, ro, run,
RunxA, RunxB, Rx, Sap130, Scm, Scr, scro, sd, Sfmbt, Sin3A, Six4, slbo, slou, slp1, slp2, smg, Smox, so, SoxN, spt4, srp, ss, Ssb-c31a, Stat92E, stc,
stwl, Su(H), Su(var)3-3, sv, svp, Taf4, TfAP-2, Tfb4, TfIIEalpha, TfIIEbeta, Tgi, tin, Tip60, tj, tll, toe, toy, Trf2, trh, TSG101, ttk, tup, unc-4, usp, vg,
vis, vnd, Vsx1, Vsx2, vvl, wuc, Xbp1, zen, zen2, zfh1, zfh2, Zmynd8

Genes annotated directly: involved in, IBA (65):
Art1, Art2, Art3, Art6, Art7, Art8, Art9, Cf2, cg, CG10274, CG10366, CG10508, CG10959, CG11906, CG12129, CG13287, CG13627, CG14441, CG15011, CG15269, CG1603, CG1792, CG2116, CG2701, CG32152,
CG3847, CG6254, CG7368, CG7386, CG8159, CG9932, CkIIalpha-i1, csul, D19A, D19B, d4, Dek, disco, disco-r, dwg, E(var)3-9, esg, Ing5, JIL-1, jim, Kah, kmg, l(3)72Dn, M1BP, nom,
nonA, nonA-l, NSD, Prdm13, prg, pzg, ranshi, RYBP, Sap30, sna, sov, tomb, upSET, Vhl, wde

Genes annotated directly: involved in, ISS (36):
CG14667 CG17806 CG17328 CG2889 CG1647 CG3032 CG30431 CG10431 CG18476 CG10669 CG14711 kipf CG4730 CG17803 CG10654 idc CG31441 CG11696 CG31388 CG4820 CG7963 CG4854 CG18764 CG31365 CG10147
Zaf1 CG11695 CG17612 CG4424 CG2712 CG4318 CG12391 CG10321 CG17359 Awh Hinfp

Genes annotated directly: involved in, IEA; IBA (11):
CG8677 jumu mute CG3491 REPTOR-BP dikar Set2 nab sno vri CG17202

Genes annotated directly: involved in, ISS; IBA (9):
CG6813, Nnk, CG4282, CG30020, CG12219, CG8388, CG17801, CG4707, CG15073

Complexes and other annotated entities (7):
- ACF chromatin remodeling complex: involved in, IDA PMID:10385622
- ATAC histone acetyltransferase complex: involved in, IDA PMID:22426530
- CCAAT-binding factor complex: involved in, NAS PMID:17216611
- CCR4-NOT mRNA deadenylase complex: involved in, NAS PMID:20504953
- drEAM transcriptional repressor complex, Rbf variant: involved in, NAS PMID:15545624
- drEAM transcriptional repressor complex, Rbf2 variant: involved in, NAS PMID:15545624
- Trithorax acetylation complex 1: involved in, IDA PMID:14979030
